Organism: Homo sapiens
Source: RegNetwork

Targets (36):
SNAI1 GPR183 MTA3 HDAC2 BRCA1 SUMO2 GRB2 SNAI2 BCL2L1 MNAT1 EPHA2 ITGB3BP CCNH SH3GLB1 RNF144A BLOC1S1 HDAC1 TP53 DYNLL1 EGFR NELFCD DDX18 SMAD7 PTEN MMP9
ALOX15 MYC BMAL1 ESR1 RBBP4 NOS2 CDKN2A TFF1 HIF1A CDH1 BCAS3

Regulator: MTA1 (metastasis associated 1)
